U6 snRNA 3'-end binding
Homo sapiens, Gene Ontology annotations

Binding to a U6 small nuclear RNA (U6 snRNA) at the 3' end.

Identifier: GO:0030629
Synonyms: U6 snRNA 3' end binding
Parent terms: is a U6 snRNA binding
Aspect: molecular function
Evidence codes: IDA direct assay

Genes annotated directly (2):
- METTL16 (methyltransferase 16, RNA N6-adenosine): enables, IDA PMID:28525753; IDA PMID:29051200
- LSM3 (LSM3 homolog, U6 small nuclear RNA and mRNA degradation associated): enables, IDA PMID:10369684; IDA PMID:10523320
